Set: PMC3853418-1756-8935-6-34-S3.pdf-23-MNT MNT
Species: Homo sapiens
Database: Enrichr library Rummagene transcription factors
Study: PMC3853418
Set type: gene sets mined from supplementary tables of open-access papers
Resource: https://rummagene.com/

Genes (53):
AGPAT2 ARMC5 ATP2B4 CASP1 CEP164 COMMD4 DCTPP1 DDX56 DNAJC17 DOLK EHD4 ENDOD1 ENTR1 FAHD1 GPER1 ISG20L2 KDM5B LILRA1 LILRA2 LILRA3 LILRA4 LILRA6 LILRB1 LILRB2 LILRB5
LRRC8C MED26 METTL25 MPHOSPH10 MRPL32 NOMO1 NOMO2 NOMO3 NOP16 PCDHB10 PCDHB9 PIERCE1 PNKP POM121 POM121B POM121C POU3F1 RABGAP1L S100A3 SNAPC4 SOWAHC ST6GAL1 TP53BP1 TRPC1 VAV2
XPNPEP3 ZFP36 ZZZ3
